Organism: Homo sapiens
Source: Enrichr library PFOCR Pathways 2023
Set type: genes read from a pathway figure of a published paper
Resource: https://pfocr.wikipathways.org/

Genes (20):
- DDIT3 (DNA damage inducible transcript 3)
- GRB2 (growth factor receptor bound protein 2)
- HMGN1 (high mobility group nucleosome binding domain 1)
- HSPB1 (heat shock protein family B (small) member 1)
- MAK (male germ cell associated kinase)
- MAP2K6 (mitogen-activated protein kinase kinase 6)
- MAP3K1 (mitogen-activated protein kinase kinase kinase 1)
- MAP3K7 (mitogen-activated protein kinase kinase kinase 7)
- MAP3K9 (mitogen-activated protein kinase kinase kinase 9)
- MAPK14 (mitogen-activated protein kinase 14)
- MEF2D (myocyte enhancer factor 2D)
- MET (MET proto-oncogene, receptor tyrosine kinase)
- MKNK1 (MAPK interacting serine/threonine kinase 1)
- RAC1 (Rac family small GTPase 1)
- RIPK1 (receptor interacting serine/threonine kinase 1)
- RPS6KA5 (ribosomal protein S6 kinase A5)
- SHC1 (SHC adaptor protein 1)
- STAT1 (signal transducer and activator of transcription 1)
- TRADD (TNFRSF1A associated via death domain)
- TRAF2 (TNF receptor associated factor 2)

Gene list: PMC7019052 F3
Study: PMC7019052
